GO term: multivesicular body organization
Species: Sus scrofa
Database: Gene Ontology annotations
Description: A process that is carried out at the cellular level which results in the assembly, arrangement of constituent parts, or disassembly of a multivesicular body. A multivesicular body is a type of late endosome in which regions of the limiting endosomal membrane invaginate to form internal vesicles; membrane proteins that enter the internal vesicles are sequestered from the cytoplasm.
Identifier: GO:0036257
Synonyms: MVB organization
Parent terms: is a endosome organization
Child terms with annotated genes: multivesicular body assembly (7)
Aspect: biological process
Evidence codes: IEA electronic annotation

Genes annotated directly (1):
- RAB27A (RAB27A, member RAS oncogene family): involved in, IEA

Further genes annotated to more specific terms (7):
- SNF8 (SNF8 subunit of ESCRT-II)
- VPS4A (vacuolar protein sorting 4 homolog A)
- RAB11A (RAB11A, member RAS oncogene family)
- VPS37B (VPS37B subunit of ESCRT-I)
- STAM2 (signal transducing adaptor molecule 2)
- STAM (signal transducing adaptor molecule)
- VPS4B (vacuolar protein sorting 4 homolog B)
